recycling endosome membrane
Homo sapiens, Gene Ontology annotations

The lipid bilayer surrounding a recycling endosome.

Identifier: GO:0055038
Parent terms: is a endosome membrane; part of recycling endosome
Aspect: cellular component
Evidence codes: EXP inferred from experiment; IBA biological aspect of ancestor; IDA direct assay; IEA electronic annotation; IMP mutant phenotype; ISS sequence or structural similarity; TAS traceable author statement

Genes annotated directly (58):
- ATP11C (ATPase phospholipid transporting 11C (ATP11C blood group)): located in, EXP PMID:29123098; IEA
- SORL1 (sortilin related receptor 1): located in, EXP PMID:17855360; EXP PMID:31138794; IEA
- SLC26A7 (solute carrier family 26 member 7): located in, EXP PMID:16524946; IEA
- INPP4A (inositol polyphosphate-4-phosphatase type I A): located in, EXP PMID:15716355; IEA
- SLC9A3 (solute carrier family 9 member A3): located in, IDA PMID:35613257; IEA
- MCOLN2 (mucolipin TRP cation channel 2): located in, EXP PMID:17662026; IEA
- SLC31A1 (solute carrier family 31 member 1): located in, IDA PMID:26945057; IEA
- RAP2A (RAP2A, member of RAS oncogene family): located in, IDA PMID:19061864; IDA PMID:35293963; IEA
- SLC39A4 (solute carrier family 39 member 4): located in, IDA PMID:14612438; IEA
- ATG9A (autophagy related 9A): located in, EXP PMID:22456507; IDA PMID:29437695; IEA
- ATP13A3 (ATPase 13A3): located in, IDA PMID:29505581; IEA
- SNX18 (sorting nexin 18): is active in, IMP PMID:29437695 | located in, IEA
- GGA3 (golgi associated, gamma adaptin ear containing, ARF binding protein 3): located in, TAS; ISS; IEA
- MTMR4 (myotubularin related protein 4): located in, IDA PMID:20736309; IEA
- SCAMP1 (secretory carrier membrane protein 1): is active in, IBA | located in, IDA PMID:15840657; IEA
- SCAMP2 (secretory carrier membrane protein 2): is active in, IBA | located in, IDA PMID:15840657; IEA
- CLIP3 (CAP-Gly domain containing linker protein 3): located in, IDA PMID:11854307
- RAB17 (RAB17, member RAS oncogene family): is active in, IBA | located in, ISS; IEA
- FZD7 (frizzled class receptor 7): located in, IDA PMID:27386966
- ATG9B (autophagy related 9B): located in, ISS
- ATP11B (ATPase phospholipid transporting 11B (putative)): located in, EXP PMID:21914794; IEA
- EHD3 (EH domain containing 3): is active in, IBA | located in, IDA PMID:17233914; IEA
- SLC9A6 (solute carrier family 9 member A6): located in, IDA PMID:11940519; IDA PMID:18057008; IDA PMID:28635961; EXP PMID:30296617; 4 more
- SLC9A7 (solute carrier family 9 member A7): located in, IDA PMID:15840657; IEA
- RAB11A (RAB11A, member RAS oncogene family): located in, EXP PMID:11994279; EXP PMID:15181150; EXP PMID:20026645; EXP PMID:29514919; 2 more
- LZTR1 (leucine zipper like post translational regulator 1): is active in, IBA | located in, IDA PMID:30442762
- SCAMP5 (secretory carrier membrane protein 5): is active in, IBA | located in, IDA PMID:15840657; IEA
- WIPI1 (WD repeat domain, phosphoinositide interacting 1): located in, IMP PMID:33685363
- ATP9A (ATPase phospholipid transporting 9A): located in, EXP PMID:21914794; IDA PMID:27733620; IEA
- RAB11FIP4 (RAB11 family interacting protein 4): is active in, IBA | located in, IDA PMID:12470645; EXP PMID:15601896; IEA
- CLCN4 (Cl-/H+ antiporter 4): located in, EXP PMID:28972156; IEA
- VTI1B (vesicle transport through interaction with t-SNAREs 1B): located in, IDA PMID:18033301; IEA
- RAB12 (RAB12, member RAS oncogene family): located in, TAS; ISS; IEA
- BAIAP3 (BAI1 associated protein 3): is active in, IBA | located in, IDA PMID:28626000; IEA
- RAC1 (Rac family small GTPase 1): located in, IDA PMID:10036235
- VAMP3 (vesicle associated membrane protein 3): located in, EXP PMID:23353890; TAS; IEA
- CMTM6 (CKLF like MARVEL transmembrane domain containing 6): located in, IDA PMID:28813417; IEA
- RAB11FIP3 (RAB11 family interacting protein 3): is active in, IBA | located in, EXP PMID:11495908; EXP PMID:15601896; EXP PMID:17007872; EXP PMID:17394487; 2 more
- PACSIN2 (protein kinase C and casein kinase substrate in neurons 2): located in, IDA PMID:23596323; IEA
- SLC9A5 (solute carrier family 9 member A5): located in, IDA PMID:12205089; IDA PMID:21296876; IEA
- SCAMP3 (secretory carrier membrane protein 3): is active in, IBA
- MICALL1 (MICAL like 1): located in, IDA PMID:19864458; IDA PMID:21951725; EXP PMID:34100897
- EHD4 (EH domain containing 4): is active in, IBA | located in, IDA PMID:17233914; EXP PMID:18331452; IEA
- SLC9A9 (solute carrier family 9 member A9): located in, IDA PMID:15522866; EXP PMID:24065030; EXP PMID:28130443; IEA
- RAB11B (RAB11B, member RAS oncogene family): located in, TAS; ISS; IEA
- ENTREP1 (endosomal transmembrane epsin interactor 1): located in, IDA PMID:34927784; IEA
- SCAMP4 (secretory carrier membrane protein 4): is active in, IBA
- NEU3 (neuraminidase 3): located in, IDA PMID:26251452; IEA
- EHD2 (EH domain containing 2): is active in, IBA | located in, IDA PMID:17233914; IEA
- RAB8A (RAB8A, member RAS oncogene family): located in, IDA PMID:19864458; IDA PMID:21951725; TAS; IEA
- EHD1 (EH domain containing 1): is active in, IBA | located in, IDA PMID:15020713; IDA PMID:17233914; IDA PMID:19864458; IDA PMID:23596323; 1 more
- STX11 (syntaxin 11): located in, IDA PMID:21388490; IDA PMID:24227526
- SLC30A10 (solute carrier family 30 member 10): located in, IDA PMID:22427991; EXP PMID:26728129; IEA
- CD274 (CD274 molecule): located in, IDA PMID:28813417; IEA
- RAB13 (RAB13, member RAS oncogene family): located in, EXP PMID:18779367; IEA
- ARF6 (ARF GTPase 6): is active in, IBA | located in, IDA PMID:10036235; IDA PMID:21951725; TAS; IEA
- NDRG1 (N-myc downstream regulated 1): located in, IDA PMID:17786215
- DYNC1LI1 (dynein cytoplasmic 1 light intermediate chain 1): located in, EXP PMID:20026645; IEA

Genes annotated directly: located in, IEA (14):
ACAP1 RAB11FIP2 PDLIM4 RFFL ABHD17B A0AAG2TVC3 SYT5 ZDHHC2 ABHD17A PLEKHB2 CFTR TFRC GRIPAP1 RAB11FIP5

Genes annotated directly: located in, ISS; IEA (28):
ABCB11, ABHD17C, ATP13A4, BOK, GRIA1, LAMP5, NSG1, NTRK1, RAB10, RAB4A, RAP2B, RAP2C, SLC11A2, SLC1A1, SLC36A2, SLC9B2, SORCS2, STX12, STX6, SYT11, TPCN1, VPS13B, WASH2P, WASH3P, WASH4P,
WASH6P, WASHC1, ZFYVE27

Genes annotated directly: located in, TAS; IEA (7):
- HLA-H (major histocompatibility complex, class I, H (pseudogene))
- HLA-E (major histocompatibility complex, class I, E)
- HLA-F (major histocompatibility complex, class I, F)
- HLA-C (major histocompatibility complex, class I, C)
- HLA-G (major histocompatibility complex, class I, G)
- HLA-B (major histocompatibility complex, class I, B)
- HLA-A (major histocompatibility complex, class I, A)

Genes annotated directly: located in, TAS (7):
RAB14, B2M, RAB8B, VAMP8, OPTN, PDIA3, RAB35

Shown not to apply (1):
- MICALL1 : located in, IDA PMID:21795389
